Organism: Homo sapiens
Source: Rat Genome Database disease ontology annotations
Evidence codes: EXP inferred from experiment; IAGP association of genotype and phenotype; ISS sequence or structural similarity

Genes annotated directly (2):
- CLN6 (CLN6 transmembrane ER protein): IAGP from ClinVar PMID:25741868
- SLC12A6 (solute carrier family 12 member 6): EXP from CTD; IAGP from ClinVar; IAGP from OMIM; 12 more

Disease: agenesis of the corpus callosum with peripheral neuropathy
A neurodegenerative disease characterized by autosomal recessive inheritance with early onset of severe sensory-motor polyneuropathy, variable degree of agenesis of the corpus callosum, amyotrophy, hypotonia, and cognitive impairment that has material basis in homozygous or compound heterozygous mutation in the SLC12A6 gene on chromosome 15q14.
Identifier: DOID:0090003
Synonyms: ACCPN; agenesis of corpus callosum with neuronopathy; agenesis of corpus callosum with peripheral neuropathy; Agenesis of Corpus Callosum with Polyneuropathy; Andermann syndrome; Charlevoix disease
Parent terms: is a autosomal recessive disease; is a neurodegenerative disease; is a neuropathy; is a Agenesis of Corpus Callosum
